Organism: Caenorhabditis elegans
Source: WormEnrichr library GO Molecular Function 2018
Set type: genes annotated to a Gene Ontology molecular function

Genes (9):
aqp-3 aqp-7 aqp-2 aqp-4 aqp-6 aqp-5 aqp-11 aqp-9 aqp-10

Set: water transmembrane transporter activity (GO:0005372)
